Organism: Homo sapiens
Source: miEAA, NPInter mature

microRNAs (1):
hsa-miR-548f-3p

microRNA set: SPATS2L
